# cone-rod dystrophy 18

Organism: Danio rerio
Source: Alliance of Genome Resources disease annotations
Evidence codes: IEA electronic annotation

A cone-rod dystrophy that has material basis in homozygous mutation in the RAB28 gene on chromosome 4p15.

Associated genes (1):
- rab28 (RAB28, member RAS oncogene family): implicated via orthology, IEA based on RAB28 (Hsa), Rab28 (Mmu)

Identifier: DOID:0111024
Synonyms: CORD18; RAB28-RELATED DISORDERS
Parent terms: is a cone-rod dystrophy
